PMC2650415-pone.0004687.s011.xls-Up In PC3-Gene Symbol
Homo sapiens, Enrichr library Rummagene signatures

Study: PMC2650415
Set type: gene sets mined from supplementary tables of open-access papers
Resource: https://rummagene.com/

Labelled up (1376):
ACAA2, CDK4, CHRD, MAOB, SCN5A, ATRX, PCDH18, TOX, RNF112, AKR1E2, NTRK1, CBX5, RNF182, ARC, DOK1, MAGEA9B, TSHZ1, MEGF6, SPRY2, NRN1, ARL16, NSG2, TTC28, SERPINA5, TCF7,
DHX9, SYT9, PIERCE1, AGT, NAV2, KIF5A, NCAM1, TIGD3, CDON, LSP1, COQ10A, KNTC1, MAGEA1, ADAMTS3, POLR2B, TMEM98, PDZK1, CD302, GRM7, TLE3, GNAS, ATP8B2, MSH2, SCG2, ZNF557,
EVL, GAB2, CNST, TRAM1L1, MXD3, RHOU, IQCE, KRTAP5-7, USP51, PDK4, KIRREL2, ELN, RPIA, ARHGAP19, BGLAP, DNALI1, DTX3, ITM2A, ZC3HAV1L, POLG2, DGKD, IFT22, HMGB1, PTPRO, NRSN2,
KCNK5, VASH1, APBB1, SAMD13, NOL4, EPHX2, DPM3, TUSC1, DPYSL3, OCA2, LYPD1, FERMT2, TMEM121B, ZNF618, SPOCK2, PCBP4, LIMD2, RUNDC3B, EZH2, LRP3, GARNL3, MIDEAS, FZD7, CEP44, TMEM100,
HYAL2, MYCBPAP, LRRC34, FBLN1, TM7SF2, EMILIN2, ZSWIM5, CHD3, CPT1C, DPY19L1, PLPP7, C7, TENM4, SORCS1, FEV, EML1, MAST1, TOPBP1, CNTFR, AQP1, DUSP2, TIMP2, CDH2, EPDR1, ID2,
GFPT2, ABHD1, CLMP, SP5, MANEAL, GAP43, ACAT1, DISC1, PLEKHA6, NFATC3, NNAT, CELF3, CXXC4, HS3ST5, MAGEA8, NPY2R, IL27, STOX1, LEPR, PRR29, MAPRE2, PCDHB14, RAD54B, TBXAS1, CHDH,
BATF3, RPA2, PPFIBP2, GPR22, RASGRP2, DNMT3A, RASSF8, VGF, UBE2S, MAGI2, IRAG1, CTXN1, NREP, ADAMTS5, FZD2, CRLF1, FMC1-LUC7L2, CYB561, PRKAR2B, HSPA12A, NMU, CBX1, MAGEA4, ISL1, PDIA2,
CFAP91, PASK, MYT1, MAGEA10, CHRM3, NRCAM, SAMD1, ANGPTL2, RAX, PAQR8, MGAT5B, GJC2, SHC3, ANKRD45, MEIS3P2, MGP, LMO1, IGF2BP3, CYGB, SGCE, LYNX1-SLURP2, FBN1, S100B, ARL3, NANOS1,
HSF4, TXNDC16, MYL3, CPNE2, TAGLN3, ITGA9, PTPRN2, FRMD4A, PSIP1, ECEL1, CCAR2, GRK3, FAM171B, RAVER1, DOK6, GBX2, ZNF22, C1D, DAPK1, DIP2C, MEX3D, ST6GALNAC3, NAP1L1, PNMA5, AAMDC,
PTX3, WDR3, AMH, NES, FBLN2, ADAM23, GALNT16, CASP3, ZFP82, BEX1, CXXC5, PLCB4, CHRNA5, MAGEA6, SPON2, COL3A1, EPOR, CEP68, GRM8, HHAT, DENND2A, MAPT, H4C4, SEMA6A, GATA3,
PRICKLE1, DBH, NR2F1, SEMA5B, NUP205, ADD2, SDK1, GDAP1L1, TSPAN33, CREB5, SLC27A6, UCP2, RMI1, RPA3, B4GALT6, FTSJ3, DPYSL2, SYT11, BCHE, LRCH2, NKAIN1, BCL2, HPCAL1, LRRC17, ITPRIPL1,
BRD3, DAAM2, MAP1A, MTMR4, PM20D2, CACNG4, FRY, CRABP1, PALD1, JAM3, ABCC6, MYCN, HNRNPK, SEMA4C, TUB, FNDC11, LIX1L, DRC4, DZIP1, SLIT3, GAS1, ANGPT1, AP4M1, SYNE3, PRKD3,
APOC1, PCDHB9, HAND1, SYT15B, GUSB, CRMP1, QPRT, RASA4B, UCHL1, SOX1, DCAF7, AK7, TSPOAP1, NMNAT2, TAMALIN, RASSF2, MMD, SYT15, GSTM4, RAB3C, IL17D, DUSP16, CRTAP, DCX, NEFL,
SKP2, ADAMTS9, GSTT2, ASTN2, ARHGAP42, CHST8, SHD, PDE4A, COL6A1, TSPAN8, MMP16, ABHD14A, HES7, MEIS3P1, NUP210, CDR2L, CHST13, CDH24, ZIK1, CNN1, GTF2I, PRIMA1, TMEM108, PARP1, ASB13,
HES6, MEF2C, NARF, UGT3A2, THAP2, ZC4H2, SLC5A6, SLC35B4, JPH3, MAP6, IQGAP2, ABCD2, HS6ST2, ASPM, PRSS36, KIF4A, NUDT21, FSTL5, RAI2, ATP6V1G2, PCDH9, GPC3, ZNRF1, DLL3, TFB2M,
OBSCN, HRK, EFHD1, STARD8, TMEM237, STMN4, RNASEH2A, LAG3, A2M, GLIPR2, PRRT2, SSPN, CLEC11A, TBC1D16, SMARCAD1, RASA4, C6, HPCA, SV2A, GPT, H2BC26, CDC14C, SSUH2, SEMA6C, HSPB8,
ISOC1, NDN, MAPK10, PAM, ELAVL4, ADGRB2, BST1, TBCD, SOX12, NPY, RPP25, FZD9, LRFN2, PDZRN3, PHOX2A, USP21, BORCS8-MEF2B, MFAP4, ASAP3, TSPYL5, FAT4, HCN3, GSTT2B, H4C9, H4C2,
LAS1L, KCNJ8, GMCL1, OLFM1, ZCCHC14, TMTC1, AHI1, ZNF3, TEAD2, HTR2B, CILP, FAM43B, PCDHB11, TUG1, KCNQ2, SALL2, MAFB, HERPUD2, CASKIN1, AP3B2, TMEM130, PDZD4, NOX4, RUVBL1, RCN3,
TBXA2R, SNRPE, SCHIP1, RTN1, ICAM2, PNMT, CYFIP2, REPIN1, SUSD1, ORAI2, COQ8A, CD248, PRKCA, ELAVL3, SMC3, ARHGAP31, TMTC2, NEUROG2, CCDC74A, MYOZ3, EYA1, KANK2, SATB1, EGFL8, HMGB2,
MFRP, ZNF397, RHOBTB1, NRTN, WNK3, ALDH5A1, ETV4, TBX2, USP13, HOXD3, RBP1, GSE1, MRAP2, COLEC11, NUP160, NT5DC2, CELSR3, AMOT, PRPH, TMEM204, GULP1, HNRNPA0, DTNA, SDC2, CFI,
CRB1, LRRC49, PKIA, MICU3, KHK, TESMIN, CPVL, LEF1, PDE9A, CCDC169-SOHLH2, ZNF536, H4C14, OBSL1, PLPPR5, HCN4, PREX1, ZBTB34, PTH2R, GPER1, STON1, PCDHA1, RDM1, TNNI3, MEGF8, CHD4,
ZFHX4, AP1S2, YPEL4, ATP5PF, HDAC9, PPP1R13B, URB2, H4C6, ZCCHC3, IL7, MSANTD3-TMEFF1, EEF1A2, PHETA1, PLEKHO1, EFEMP2, ASRGL1, MGARP, CDKN1C, KCNC1, CYB561A3, IQCN, RNF122, LRP4, ACOT2, PIANP,
TTC8, C1QTNF5, FSTL1, NAP1L5, GAB4, FAM117B, ISLR, CRCP, C1QL1, ARB2A, RIMBP2, FAM13B, TCF15, COL9A3, ABHD12, KLF12, PLXNA4, LDLRAD4, DCN, IGFBPL1, TWIST1, ESRRG, B3GAT1, RNF150, IGFLR1,
JAM2, KIAA1614, XRN2, FMN2, TUBB2B, MAP2K6, LSAMP, FHL1, PPP1R16B, FAM222A, CDCA7L, POU6F1, DOK4, HDAC5, SPRY1, ROM1, SLC18A1, LONRF2, DACH1, PCDH20, CDO1, ABI2, SCCPDH, SRCIN1, MRAS,
CDKN2C, POLR3K, ZNF280C, LRRN1, PPP1R9A, BIN1, TRAF5, DIPK1B, H4C16, LYL1, RNFT2, ADCY1, NLGN3, DBN1, SCG5, KCNJ2, IGSF1, GNG8, GNG7, DNM1, PCDHB2, XPR1, ARHGEF6, TNRC6C, SERP2,
COLGALT2, SLC39A10, CXCR4, GUCY1A1, SLC8A3, MAGEA11, MAB21L1, CRYBB2, ISLR2, CCDC14, EPB41L5, SUPT16H, GRID1, SCARA3, KLF15, ANKRD10, PDK2, SCLY, CHRNA3, PDGFRB, RIMS2, CHGA, TMEM9, MARCKSL1, COL5A1,
PDE6B, TPM2, FANCL, GCAT, POPDC2, DZIP1L, RBPMS2, ATCAY, TRO, SCRG1, SIX6, SOHLH2, NEO1, DDAH2, INA, TBC1D8, GATA4, SARM1, PDXP, THBS3, ADAMTS19, PHACTR3, LRRC73, STAC, PDGFRL,
MSRB2, PRRX2, MERTK, TTYH3, DOCK11, GPR19, ITGA7, ABCB6, SMC1A, KCNH2, NBEA, HPF1, ANKRD13B, AIF1L, NKD2, KCTD20, EFS, CHRFAM7A, ITM2C, ZNF704, PRSS12, PNMA3, MMP11, ITPR1, CDC14B,
JAKMIP1, NEFH, GPS1, SCN9A, MLLT6, PTGER1, SLC40A1, TGIF2LX, STK33, PBX3, TMEM35A, NYNRIN, ELAPOR2, ZNF711, OPRL1, MAB21L2, UNC5C, RFLNA, ARHGEF25, KBTBD11, SDC3, TSPAN12, DDC, DNAJC12, SH2B2,
PAQR9, TLX3, SMARCC1, BAX, RBMS3, FMC1, OLFML3, RHOBTB2, RTL5, MMP23B, PHF19, CD320, PTGS1, ENO3, LARGE1, CCP110, TRIM24, DYNC1I1, CABCOCO1, MAP1LC3A, THRA, BCOR, ENO2, SMARCD3, EMILIN1,
CHCHD3, KRTAP5-4, RASL11B, CARD9, SVOP, PCYT1B, DNAJB5, UGT3A1, PLCG1, SETDB1, PDLIM3, LRRC4C, KNDC1, INTS9, PAQR6, PRR3, MPP2, RGS4, FOXN4, ARHGEF17, SPARCL1, RGS16, NFIB, POLR3GL, GREM1,
TMCC2, TRIB2, GNG2, NID1, MAP3K3, STOX2, ELAVL1, AMT, SLIT2, DHTKD1, HS6ST3, ZIC1, ISG20L2, PCOLCE2, RNF144A, EME1, SEZ6L, RFLNB, SLC4A8, RGS5, NTNG2, GNAZ, CAMKV, LGR5, SOSTDC1,
MKRN3, ARNT2, CLDN5, GPC2, MPP1, MAGEH1, EFNB3, ALMS1, TCF3, DRAXIN, CEP170, RAPGEF4, GGT7, MEF2B, DKK2, GALM, FGFR1, DUSP26, PYGO1, MAP9, MAGEA12, PROCA1, PDCD6, PLXND1, SYNE2,
GATA2, DBF4, BEX2, PCOLCE, TRIM2, HSF2, ADGRB3, PRSS35, TRRAP, HDAC8, NPFFR2, MYLK, ANTXR1, SRSF12, DYNC2I2, LOXL3, THY1, PPM1E, STMN2, SPPL2B, HOXC10, FGL1, SAPCD2, SGSM1, ACTR3B,
CYTL1, ZNF322, ADRA2C, RORB, ILF3, SLC16A9, PYGO2, YPEL1, CHST12, DRC8, DTX1, SLC29A4, DIO3, MCF2L, GSPT2, PHTF1, GAMT, HMX1, SYN2, BCAN, HOXC9, LMTK1, BEND7, FN3KRP, ELMO1,
PHYHIPL, ODF2, PHC1, CTNNA2, GALNT13, TAF1A, SOX11, KALRN, NT5M, ARHGAP28, RUNDC3A, CHSY1, ACOT1, ANP32E, ZNF852, KRTAP5-8, RGL1, PPP2R3B, GAL, DCHS1, CALCA, LRRN3, SCARF2, BPHL, CHRM2,
GLDC, ABHD2, SLC7A14, CCDC102A, METTL3, CNTNAP1, PNMA2, ENAH, ARHGAP6, CERK, SNAP25, MLLT11, MAGEC2, OTULINL, KIF4B, MXRA8, SERTAD4, SLC25A29, SETMAR, HSPA2, POGZ, EYA4, MEIS3, GNG4, ZNF521,
ACVR2B, KLRG1, ADAM12, CCDC40, DKK1, TMOD1, NUP43, CNNM3, CUX2, ATP8B3, CRYGC, NELL2, FILIP1, SHF, MDK, PLTP, PPP2R5C, DIRAS1, CYP2U1, PODXL2, PGBD5, PTGES3L-AARSD1, FADS1, AARSD1, COCH,
ZMAT1, FAM167A, TCEAL7, KIF5C, TSPAN18, IFFO1, H4C11, RAMP1, FBXL17, PHF21B, PODXL, CRACD, PRR11, TMEM119, LIN28B, FAM163A, HOXC8, ADGRA2, FAM89A, PCDHB4, RPA1, CHN1, PDZK1P1, PLAAT1, C5,
EHMT2, DOCK1, LRP1B, TNS2, ATOH8, RFC3, HMGN3, TSLIG1, RAB33A, ADAM22, PFAS, COL6A2, FBXL7, CDK5RAP3, FLNC, KIF1A, KIF21A, CACNA2D2, FUS, FRZB, TMEFF1, RGS2, ST6GAL2, PUS7, H4C3,
SCG3, SMYD3, CAMK1, BMF, DLK1, APBA2, RPRM, FAM78A, PCSK6, GPR162, CDK5, PAXIP1, DISP1, FZD4, TESC, TOP2B, STRA6, FZD1, EML4, SMO, FKBP7, ZNF423, CLYBL, HMBOX1, GP1BB,
MRC2, H4C5, ZNF382, PDGFRA, BTBD3, PARP10, ASCL1, LRRC75A, WDR90, H4C12, GAL3ST1, PLCL2, SLC27A3, DENND5A, DZIP3, ABCB1, REEP1, ASGR1, KIF26A, WDHD1, PCDHB10, MAGEA2, TOP1MT, TEKT2, MYH10,
DMPK, PALM, ADGRG2, ADORA2A, PCDHB12, UGGT2, AEBP1, AUTS2, CTHRC1, SFRP1, NSG1, CNRIP1, RECK, NRG2, NR4A3, ETV1, SUV39H2, CAMK4, SHOX2, KLHL13, HOXD10, CORO6, PIR, IGFBP2, LUM,
SLC36A4, FLOT1, INSM2, POGLUT2, LYNX1, MPDZ, RET, REEP2, RHBDL3, FARP1, PAICS, PRMT6, TAFA5, LIFR, ADAMTS4, CCDC3, GREB1, CASD1, ROR2, BCORL1, CD200, CTSK, SYT4, ADGRV1, KATNAL2,
VEGFD, IL11RA, TGFB3, CKB, HEY1, COMP, FADS2, CNKSR3, CCL2, MAN1C1, BMP7, TRIO, IGFBP5, KCNQ1, FAM184A, ST3GAL6, BAMBI, TGIF2LY, STK38L, NONO, PTGER2, ZNF558, PPP2R2C, SPAG4, CDH11,
FSD1, SCGN, GREM2, PRKAR1B, NASP, LRRC3, DNMT1, KIF7, AXIN2, TTYH2, SYNM, EEIG2, SNRNP200, DHPS, CHGB, NID2, CCDC181, GPX7, EXTL2, HAND2, CHRNB4, H4C8, MAP1B, KCNH8, USP11,
SCAMP5, ISYNA1, LRRC32, NOC2L, H4C1, SSBP2, TMEM145, SLC6A2, FGF14, GPRASP1, FANCC, RARB, MAGEA2B, H4C13, DPYSL4, AK5, PLCXD3, ODAD4, KRTAP5-2, MAN1A1, DYDC2, PHF14, CENPV, CBLN2, GLCCI1,
GSTT1, CCND1, FXYD6, LZTS1, CHD7, RAB42, COL1A1, SYNPO2, SAP30, MMP2, CCDC74B, MYRF, CPEB1, MAGEA9, SEMA3C, KLHL23, PTPRR, VASN, SAMD14, ABCA3, PDE4B, KCNK3, GAL3ST3, MAP3K12, MNS1,
CRISPLD1, SEPTIN6, JADE1, TMEM97, GCH1, MXRA7, NOTCH4, RTL6, NUDT10, HGF, PCDHB7, ADRA2A, DAND5, PRCP, APC2, IRS2, SAPCD1, FCGRT, HOXD9, NLGN1, MEIS2, DGKB, NCALD, SMAD6, PLEKHG4,
PLCXD1, UNC13D, WNT6, GATM, WWOX, SGIP1, RELN, IL17RD, KIF26B, MDC1, RHOBTB3, ADGRB1, SACS, C1QTNF2, PROS1, ODAM, NSUN7, NR4A1, ATRNL1, BEND5, ITGA1, CHKA, RIMS4, NRXN2, GPSM1,
CENPF, POLE, GSC, TPM1, HOXC5, LMCD1, GPR37, MRM3, ALG8, ARHGAP4, PKN3, BACH2, TLCD3B, SLC10A4, MTARC1, PLXNA2, PHB1, DLC1, GIGYF1, JADE3, CFL2, RASL10B, SAMD11, ABCB4, SV2C,
GKAP1, DDAH1, SERPINF1, FBXO15, FOXRED2, ID4, ZNF880, NTHL1, PEG10, ARMC9, STAU2, LAGE3, H2BC5, CRYM, PSD3, RSPH14, TMTC4, HYI, PPM1M, CHML, F10, FLT1, PTN, CHRNA7, SLF1,
POLR2C, SARDH, BACE1, RAB6B, KRTAP5-10, H4C15, ADGRL2, FUZ, PDE3B, STON1-GTF2A1L, TSPYL4, NSD2, TLE6, TEDC2, INPP5F, CLU, PCBP3, KIAA1549, SNAI1, MYRIP, PLPPR4, FREM1, CEND1, MAGEA3, SLC22A17,
CIB2, DNMT3B, PMP22, PCDH17, HDAC4, JAKMIP2, PLCD4, TFAP2B, ROR1, PAX4, NUDT1, DLG2, NUDT11, GMCL2, STAC2, ZCCHC24, TRIM36, TSEN54, PROX1, EDNRA, MEX3B, PLCE1, CACNA1G, DDR2, ZKSCAN7,
SMPD3, RUNX1T1, GLI2, TERT, FXYD6P3, CPLX1, CHST10, TLX2, ZC3HC1, BSCL2, CNN3, MSRB3, ALK, SYT3, SCN4B, ZSCAN2, TCF4, STMN3, LAYN, CCDC77, PHOX2B, SALL4, LTK, KIAA0408, TMEM266,
RNF157
